UTP biosynthetic process (GO:0006228)
Homo sapiens, miEAA, GO Annotations indirect mature

microRNAs (63):
- hsa-let-7a-2-3p
- hsa-let-7g-3p
- hsa-miR-1-3p
- hsa-miR-1285-3p
- hsa-miR-1286
- hsa-miR-186-5p
- hsa-miR-18a-5p
- hsa-miR-18b-5p
- hsa-miR-196a-3p
- hsa-miR-25-3p
- hsa-miR-26b-5p
- hsa-miR-301a-3p
- hsa-miR-3187-5p
- hsa-miR-32-5p
- hsa-miR-3200-3p
- hsa-miR-3200-5p
- hsa-miR-331-3p
- hsa-miR-34a-5p
- hsa-miR-363-3p
- hsa-miR-367-3p
- hsa-miR-3675-5p
- hsa-miR-4426
- hsa-miR-4463
- hsa-miR-4477b
- hsa-miR-4494
- hsa-miR-455-3p
- hsa-miR-4647
- hsa-miR-4649-3p
- hsa-miR-4662b
- hsa-miR-4699-5p
- hsa-miR-4722-5p
- hsa-miR-4735-3p
- hsa-miR-4758-3p
- hsa-miR-4771
- hsa-miR-4793-3p
- hsa-miR-486-3p
- hsa-miR-5008-5p
- hsa-miR-500a-3p
- hsa-miR-505-5p
- hsa-miR-508-5p
- hsa-miR-5189-5p
- hsa-miR-552-3p
- hsa-miR-6089
- hsa-miR-612
- hsa-miR-6499-3p
- hsa-miR-6512-3p
- hsa-miR-6516-5p
- hsa-miR-661
- hsa-miR-6720-5p
- hsa-miR-6807-5p
- hsa-miR-6860
- hsa-miR-6872-3p
- hsa-miR-7162-3p
- hsa-miR-766-3p
- hsa-miR-767-5p
- hsa-miR-7703
- hsa-miR-7856-5p
- hsa-miR-873-5p
- hsa-miR-874-5p
- hsa-miR-92a-3p
- hsa-miR-92b-3p
- hsa-miR-939-3p
- hsa-miR-943
